Gene list: tubulin binding
Species: Homo sapiens
Database: Harmonizome dataset GO Molecular Function Annotations 2015
Description: Interacting selectively and non-covalently with monomeric or multimeric forms of tubulin, including microtubules. (Gene Ontology, GO_0015631)
Link: http://amigo.geneontology.org/amigo/term/GO:0015631
Set type: molecular function

Genes (241):
CGN, KIF21A, GPAA1, CLASP2, MTCL1, SBDS, ARL8A, VAPB, CEP57, WASHC1, JAKMIP1, CHP1, MAPRE1, KIF4A, TBCD, RABGAP1, STMN2, SPAST, PRC1, GABARAP, KIF3C, S100A8, KIFC3, WHAMM, KIF19,
ARL8B, KIF13A, KIF9, UXT, SYBU, KIF14, KIF20A, GABARAPL2, KIF18B, OGG1, KIF5B, KATNB1, SPMIP6, KATNA1, BCAS3, TUBGCP6, FYN, CEP350, IFT81, MAPT, KIF2A, ARL4C, STMN3, KIF3B, KIF5C,
REEP4, SPAG8, REEP1, KIF16B, MAP1LC3C, RGS2, FMR1, RITA1, MAPRE2, BCL2L11, PHF6, ARL3, MAP1A, SGIP1, KIF27, LRRK2, EMD, TRIM54, KATNAL1, CAPN6, CCSER2, RGS14, GLI1, APC2, SNCA,
FEZ1, MAP1LC3B, TPPP3, MAP1S, KIF1B, CEP290, VPS41, SNCG, RP1, RACGAP1, SLC6A2, FGF13, GAS2L3, PRNP, KIF11, CETN2, HSPH1, CCT5, RAD51D, MTUS2, CLASP1, NEIL2, STMN4, EML2, DCX,
ALDOA, B9D2, CAMSAP3, INO80, JAKMIP2, CIMAP3, KIFC2, PACRG, CLIP1, SKA2, STARD9, KIF26A, ARHGEF2, NDN, CAMSAP2, GABARAPL1, CPAP, SNCB, KIF12, KLC1, MAP1LC3A, BRSK1, KIF15, HOOK3, CHD4,
CDK5RAP2, BLOC1S2, MAP1LC3B2, MID1, BRCA2, PEX14, MACF1, CLIP2, BIRC5, PRKN, LRPPRC, BRCA1, MAP6, BBS4, MAP2, DST, KIF20B, S100A9, STMND1, TTLL6, KIF2B, MARK4, KIF18A, GAPDH, KIF21B,
TRPV4, AGTPBP1, SKA1, MAPRE3, RAB11FIP5, DYNC1I1, KIF7, IFT74, EML1, POLB, KIF25, KIF5A, TPR, FNTA, SPATC1, RAE1, APC, KIFC1, DIXDC1, MAP10, TUBGCP5, NDRG1, KIF26B, NDE1, ZNF207,
KIF2C, SIRT2, NDEL1, KIF23, RAB11A, CLIP3, MAP4, CCDC87, NEFM, STMN1, RCC2, CAV3, TPGS1, KIF6, KATNAL2, DNM2, KIF17, NUMA1, FAM110C, NEFH, OFD1, NUSAP1, KIF3A, MAST2, JAKMIP3,
MAP7D3, CRIPT, CCDC88A, KIF1A, MAP1B, CENPE, KIF24, KRIT1, RANBP10, CRYAB, STIM1, SUN2, GJA1, MLPH, VAPA, PDCD5, PLK1, TPPP, KLC3, HDAC6, DAG1, TUBGCP3, KIF22, HTT, NCALD,
CEP57L1, AGBL4, AGBL5, KIF1C, MID2, PPP1R42, PSRC1, KIF13B, MAP6D1, KIF4B, CETN1, IFT54, PAFAH1B1, AGBL1, TTLL4, CAMSAP1
